Set: S-adenosylmethionine-dependent methyltransferase activity
Species: Homo sapiens
Database: Harmonizome dataset GO Molecular Function Annotations 2023
Description: Catalysis of the transfer of a methyl group from S-adenosyl-L-methionine to a substrate. (Gene Ontology, GO_0008757)
Link: http://amigo.geneontology.org/amigo/term/GO:0008757
Set type: molecular function
Association: gene-molecular function associations from curated gene annotations
Measurement: association by literature curation

Genes (51):
AS3MT, ASMT, CARNMT1, COMT, COMTD1, COQ3, CSKMT, DCPH1, DNMT1, DNMT3A, DNMT3B, DPH5, FBL, FBLL1, GAMT, GNMT, HEMK2, HNMT, ICMT, INMT, KMT2A, KMT5A, LCMT1, LRTOMT, MEPCE,
METTL18, METTL2B, METTL4, METTL8, METTL9, MUC1, NNMT, NTMT1, NTMT2, PCMT1, PCMTD1, PCMTD2, PNMT, PRMT7, PRMT8, RRP8, SETD3, SETD9, SMYD2, SUV39H1, TARBP1, THUMPD2, THUMPD3, TPMT, TRMT2A,
TRMT2B
